GO term: signaling receptor activity
Species: Escherichia coli K-12
Database: Gene Ontology annotations
Description: Receiving a signal and transmitting it in the cell to initiate a change in cell activity. A signal is a physical entity or change in state that is used to transfer information in order to trigger a response.
Identifier: GO:0038023
Synonyms: receptor activity involved in signal transduction; signalling receptor activity
Parent terms: is a molecular transducer activity
Child terms with annotated genes: transmembrane signaling receptor activity (7); photoreceptor activity (1)
Aspect: molecular function
Evidence codes: IDA direct assay; IEA electronic annotation

Genes annotated directly (1):
- fecA (ferric citrate outer membrane transporter): enables, IDA PMID:7729419; IEA

Genes annotated directly: enables, IEA (5):
fiu, fhuA, fepA, pqqU, fhuE

Further genes annotated to more specific terms (8):
aer, bluF, fecR, proV, tap, tar, trg, tsr
